Organism: Caenorhabditis elegans
Source: Gene Ontology annotations
Aspect: cellular component
Evidence codes: IBA biological aspect of ancestor; IDA direct assay; IEA electronic annotation

Genes annotated directly (4):
- prp-19 (Pre-mRNA-processing factor 19): part of, IEA; IBA
- cdc-5L (Cell division cycle 5-like protein): part of, IEA; IBA
- prp-8 (Pre-mRNA-splicing factor 8 homolog): part of, IEA
- ccdc-12 (Coiled-coil domain-containing protein 12): part of, IDA PMID:38925148

Genes annotated directly: part of, IBA (9):
- isy-1 (Protein isy-1)
- ctnb-1 (Beta-catenin-like protein 1 N-terminal domain-containing protein)
- plrg-1 (Pleiotropic regulator 1)
- rbm-22 (Pre-mRNA-splicing factor RBM22)
- T12A2.21 (uncharacterized protein)
- syf-1 (Pre-mRNA-splicing factor SYF1)
- bcas-2 (Pre-mRNA-splicing factor SPF27)
- syf-3 (Pre-mRNA-splicing factor Syf1/CRNKL1-like C-terminal HAT-repeats domain-containing protein)
- syf-2 (Pre-mRNA-splicing factor syf-2)

GO term: Prp19 complex
A protein complex consisting of Prp19 and associated proteins that is involved in the transition from the precatalytic spliceosome to the activated form that catalyzes step 1 of splicing, and which remains associated with the spliceosome through the second catalytic step. It is widely conserved, found in both yeast and mammals, though the exact composition varies. In S. cerevisiae, it contains Prp19p, Ntc20p, Snt309p, Isy1p, Syf2p, Cwc2p, Prp46p, Clf1p, Cef1p, and Syf1p.
Identifier: GO:0000974
Parent terms: is a protein-containing complex
